Kcnj3
Mus musculus, miEAA, miRTarBase mature

microRNAs (5):
- mmu-miR-340-5p
- mmu-miR-223-3p
- mmu-miR-149-5p
- mmu-miR-24-3p
- mmu-miR-297a-5p
